Pathway: RAS processing
Species: Rattus norvegicus
Database: Reactome, Enrichment Map gene sets
Identifier: R-RNO-9648002.1
Note: members projected from human orthologs

Genes (23):
Bcl2l1, Golga7, Abhd17a, Lypla1, Prkg2, Arl2, Usp17l, Icmt, Zdhhc9, Fnta, LOC147996909, Fntb, Calm3, Usp17l8, Rce1, Hras, Kras, Prkcq, Abhd17b, Pde6d, ENSRNOG00000064803, Abhd17c, Nras
